# nucleotide transmembrane transport

Organism: Arabidopsis thaliana
Source: Gene Ontology annotations
Aspect: biological process
Evidence codes: IEA electronic annotation

The directed movement of nucleotide across a membrane.

Genes annotated directly (1):
- ADNT1 (adenine nucleotide transporter 1): involved in, IEA

Further genes annotated to more specific terms (13):
NDT1, AAC2, AT5G59740, UTR2, FOLT1, AT1G12600, ER-ANT1, NDT2, UTR5, PM-ANT, AZG2, AAC3, AAC1

Identifier: GO:1901679
Synonyms: nucleotide membrane transport
Parent terms: is a nucleotide transport; is a transmembrane transport
Child terms with annotated genes: FAD transmembrane transport (1); NAD transmembrane transport (2); mitochondrial ADP transmembrane transport (5); 3'-phospho-5'-adenylyl sulfate transmembrane transport (4); guanine nucleotide transmembrane transport (1); mitochondrial ATP transmembrane transport (5)
